purine nucleotide binding (GO:0017076)
Mus musculus, miEAA, GO Annotations indirect mature

microRNAs (3):
mmu-miR-133a-3p, mmu-miR-1a-3p, mmu-miR-206-3p
